Organism: Homo sapiens
Source: GeneSigDB
Tissue: Leukemia
Study organism: Human
Platform: affy_U133A
Source paper: PMID 18410693, TableS51

Genes (92):
>50Tree ADGRG1 AL109749.1 ALOX5 AP000347.4 ARMCX1 ATP5PF ATP6AP2 ATRX BACH1 C12orf75 CALM1 CANT1 CAPN2 CDC5L CMAHP CMTM2 CUL4B DHX16 DOCK11 EIF1AX FLI1 FTSJ1 GDE1 HAUS7
HCCS HDAC6 HMGB3 HMGN1P26 HNRNPH2 HPRT1 HPS4 HSPA13 HSPA1A HTATSF1 HUWE1 IMPA2 LAMP2 MAGEH1 MAML3 MCTS1 MED12 MGAT2 MGAT4A MORC4 MSN NBR2 PAPOLA PARP2 PDHA1
PGK1 PHB1 PHF3 PLP2 POLA1 PRDX4 PRKAR2B PRPS1 PSMC1 PSMD10 RAG2 RBBP7 RNF113A RP2 RRP1B SAYSD1 SH3BGRL SH3BP2 SH3KBP1 SLC9A6 SLK SOD1 SPTBN1 SSR1 TCEAL3
TCEAL4 TMSB15B TPD52 TTC3 TWSG1 UBE2A UBQLN2 UPF3B UPRT USP16 USP9X UXT VAMP7 VBP1 VPS26A ZCCHC24 ZHX2

Signature: Leukemia_Kiiveri08_100genes_Hyperdiploid
Table S5 Top 100 chi-square probe sets selected for Hyperdiploid >50 in decision tree format
